Organism: Homo sapiens
Source: Harmonizome dataset WikiPathways Pathways 2024
Set type: pathway
Association: protein-pathway associations from curated pathways
Measurement: association by literature curation

Genes (108):
ACSL1, ACSL3, ACSL4, ACSL5, ACSL6, ACTB, ACTG1, ACTL6A, ACTL6B, ADCY1, ADCY10, ADCY2, ADCY3, ADCY4, ADCY5, ADCY6, ADCY7, ADCY8, ADCY9, ADRB3, AKT1S1, ARID1A, ARID1B, ATF2, BMP8A,
BMP8B, CNR1, CPT1A, CPT1B, CPT1C, CPT2, CREB1, CREB3, CREB3L1, CREB3L2, CREB3L3, CREB3L4, CREB5, DPF1, DPF3, FGF21, FGFR1, FRS2, GCG, GNAS, GRB2, HRAS, KDM1A, KDM3A, KDM3B,
KLB, KRAS, LIPE, MAP2K3, MAP3K5, MAPK11, MAPK12, MAPK13, MAPK14, MGLL, MLST8, MTOR, NPR1, NRAS, PLIN1, PNPLA2, PPARG, PPARGC1A, PRDM16, PRKAA1, PRKAA2, PRKAB1, PRKAB2, PRKACA, PRKACB,
PRKACG, PRKAG1, PRKAG2, PRKAG3, PRKG1, PRKG2, RHEB, RPS6, RPS6KA1, RPS6KA2, RPS6KA3, RPS6KA6, RPS6KB1, RPS6KB2, RPTOR, SIRT6, SLC25A20, SLC25A29, SMARCA2, SMARCA4, SMARCB1, SMARCC1, SMARCC2, SMARCD1, SMARCD2,
SMARCD3, SMARCE1, SOS1, SOS2, TSC1, TSC2, UCP1, ZNF516

Gene set: Thermogenesis
Link: https://www.wikipathways.org/pathways/WP4321.html
